npBAF complex
Homo sapiens, Harmonizome dataset GO Cellular Component Annotations 2023

A SWI/SNF-type complex that is found in neural stem or progenitor cells, and in human contains actin and proteins encoded by the ARID1A/BAF250A or ARID1B/BAF250B, SMARCD1/BAF60A, SMARCD3/BAF60C, SMARCA2/BRM/BAF190B, SMARCA4/BRG1/BAF190A, SMARCB1/BAF47, SMARCC1/BAF155, SMARCE1/BAF57, SMARCC2/BAF170, PHF10/BAF45A, ACTL6A/BAF53A genes. The npBAF complex is essential for the self-renewal/proliferative capacity of the multipotent neural stem cells. (Gene Ontology, GO_0071564)

Link: http://amigo.geneontology.org/amigo/term/GO:0071564
Set type: cellular component
Association: gene-cellular component associations from curated gene annotations
Measurement: association by literature curation

Genes (13):
SMARCC2, SMARCA2, PHF10, SMARCC1, SMARCA4, SMARCB1, ARID1B, SMARCD1, ACTL6A, ARID1A, SMARCE1, SMARCD3, ACTB
